GO term: negative regulation of shelterin complex assembly
Species: Mus musculus
Database: Gene Ontology annotations
Description: Any process that stops, prevents or reduces the frequency, rate or extent of shelterin complex assembly.
Identifier: GO:1904791
Synonyms: down regulation of Pot1 complex assembly; down regulation of Pot1-Tpz1 complex assembly; down regulation of shelterin complex formation; down regulation of telosome assembly; down-regulation of Pot1 complex assembly; down-regulation of Pot1-Tpz1 complex assembly
Parent terms: is a negative regulation of protein-containing complex assembly; is a regulation of shelterin complex assembly
Regulates: negatively regulates shelterin complex assembly
Aspect: biological process
Evidence codes: ISO sequence orthology; ISS sequence or structural similarity

Genes annotated directly (1):
- Zfp827 (zinc finger protein 827): involved in, ISS; ISO
